chlorobenzene
Homo sapiens, Harmonizome dataset CTD Gene-Chemical Interactions

The simplest member of the class of monochlorobenzenes, that is benzene in which a single hydrogen has been substituted by a chlorine. (Chemical Entities of Biological Interest Ontology, CHEBI_28097)

Link: http://ctdbase.org/detail.go?type=chem&acc=C031294
Set type: chemical
Association: gene-chemical associations by manual literature curation
Measurement: association by literature curation

Genes (14):
ALAS1, SOD1, GSTP1, CYP2E1, CYP3A4, CXCL8, IL1A, NFKBIA, IL13, DUSP1, PTGS2, CCL2, HSPA5, HMOX1
